Disease: spermatogenic failure 18
Species: Mus musculus
Database: Alliance of Genome Resources disease annotations
Description: A spermatogenic failure that is characterized by sperm flagellar morphological abnormalities that has material basis in homozygous or compound heterozygous mutation in the DNAH1 gene on chromosome 3p21.
Identifier: DOID:0070165
Synonyms: SPGF18
Parent terms: is a autosomal recessive disease; is a spermatogenic failure
Evidence codes: IEA electronic annotation

Associated genes (1):
- Dnah1 (dynein, axonemal, heavy chain 1): implicated via orthology, IEA based on DNAH1 (Hsa)
